ZNF416 (zinc finger protein 416)
Homo sapiens, ChEA3 tissue library, skin

Content: genes co-expressed with the factor in samples of this tissue

Co-expressed genes (300):
RPL9P16, PTP4A1P3, RPS20P33, ZNF300P1, CTD-2375G15.1, GGN, TAS2R50, RP11-307F22.2, RP4-800G7.3, AC005488.11, RP11-190A12.7, RP11-444B24.2, RP11-680E19.2, CTD-2647E9.1, RP1-232L24.2, RP11-57A24.2, RP11-3L10.3, RP11-613H2.3, RP11-468H14.1, AC003005.4, MTCO1P17, ZNF735, ZNF285, CTC-512J12.6, RP11-69I13.1,
EIF4BP1, H2BC16P, GOLGA8VP, RPL29P24, ASLP1, RP11-844P9.2, POLD2P1, MAPRE1P3, RP11-562I5.2, CCDC184, RP11-849F2.7, SLC26A5, SNRPCP1, RPL7AP11, GTF2IP9, RPL7L1P13, RP11-356O24.1, TPMTP3, ZNF184, RPL30P5, GUSBP8, ZNF701, INVS, RP4-713B5.2, EIF4A1P1,
PHB1P8, PPP2R3C, POT1, ZNF285BP, RP11-119H12.1, NCAPD2P1, RP11-95I19.1, CATSPERQ, RP11-8L18.3, RP11-463O9.1, MTCO2P17, UBE2Q2P8, HNRNPA1P52, RP11-313I2.6, RP11-139E19.2, NPRL2, MRPL57P3, PPP1R21, FAM86HP, WDR82P1, FKBP4P1, RP11-6C10.1, RP11-449H3.1, SPDYE21, SUMO2P17,
CCNB1IP1P1, SUMO1P4, SPDYE7P, RP11-316M21.9, RP11-359B20.1, HSD17B8, PABIR1, RDM1, PARPBP, SF3A3, RP11-298C3.2, RAE1, CHCHD2P3, COQ9, POLR1C, SLC25A19, DNAJA1P5, AC006077.4, ELOBP4, WFDC3, NOC2LP2, DHRS12, NEDD8-MDP1, HNRNPA1P34, RP11-249L21.2,
KYNUP3, RP11-565J7.1, ELOCP22, TMEM217, ZSCAN16, ZNF296, RPL7P60, ZNF887P, UBA52P6, CTD-2566J3.2, RP11-169K17.2, RHEBL1, ABCF2, NRF1, FTOP1, ZSCAN12, CBX5P1, GLOD4, HDAC3, DDX31, ARL6IP1P3, TRIM26, PTP4A2P1, RP11-401N16.2, RP11-87N3.6,
MAIP1, PAAF1, P2RX6P, AADAT, RP1-101K10.4, TWNK, TIMM9P2, TMEM200A, STYXL1, BZW1P1, LRRC42, GRPEL1, CH507-9B2.4, TRAPPC3, PTTG1, NPM1P26, TUBAL3, KYNUP1, CNN3P1, RABEPK, PCDHGB9P, CDK4P1, IQCB2P, CD274, CTD-2542C24.14,
RP11-367J7.4, GSTZ1, RP11-451F20.1, CCDC22, KYNUP2, NUDT16L1, GNL3L, FAM220A, FAM50B, ENO1P4, PEX14, HMGN2P6, ZNF565, AC006116.20, TMEM42, ACTRT3, GOT2, SKA3, HPDL, MLLT3, ANKRD54, AC138623.1, RP4-738P11.3, HMGB1P4, CTD-2301A4.3,
RNF5, TMEM265, RP11-1042B17.2, VGLL1, IDH3B, CTD-2342I9.1, RP11-390P2.2, COPZ1, C5orf22, PPCDC, DDX51, NAA15, RP11-419M24.4, ZP4, NR2C2AP, SFT2D3, NCBP2AS2, RPSAP73, RANGRF, TBCAP3, ERICH6B, DRG1, RP11-14C10.2, TAF1A, CH17-39B16.1,
AC006014.8, ADAMTS6, CTC-559E9.13, RP11-678G14.5, AP1M2, TICAM2, ERAL1, KANSL2, MKS1, STARD6, RP11-815I9.5, STRADBP1, ULBP2, POC1A, MLX, FARSA, ZNF317, ATP5PBP5, RP11-807C20.2, RP11-466G12.2, RBM4, AC003002.6, MTCO1P27, PARS2, RP11-33I11.3,
TEX56P, IMMP2L, SARS1, MPC1L, GAST, ELAC2, AC064850.4, SRP54-AS1, GINS3, ZNF695, ZBTB9, GOLGA6L6, POU5F1P5, AP000568.2, CDA, FSAF1, NAT10, PTGES2, PRKAG1, RPS6KB1, EIF6, ACOT9, TRIM21, FBXO38, KIF22,
REXO4, LAS1L, CCDC51, COX15, SNRPGP9, GORASP1, P2RX6, HMGB1P19, ZCCHC18, CIAPIN1, SMIM11, SURF1, PSMD8, HADHA, RP11-144C15.1, RP11-510I6.3, DQX1, POLR1H, GTF2H4, GJB5, RP11-411G7.2, AUP1, MRPL2, CCT7, MRPS14,
PHF5A, RPF1, AAAS, FTSJ3, SLC25A6P3, RP11-30L15.4, NIFK, FTH1P26, F12, LSM2, PLCD1, TSFM, EXOSC2, DPCD, RP11-290L1.4, CYB5D2, RP4-539M6.19, RP11-684B2.3, AIMP2, YBEY, RP11-512M8.5, ZFP57, SNRPGP15, OSGIN2, POLR2C
